# engulfment variant WBPhenotype:0000885

Organism: Caenorhabditis elegans
Source: WormEnrichr library RNAi Phenotypes WormBase 2018
Set type: genes associated with a phenotype

Genes (81):
- F21F3.2 (Protein kinase domain-containing protein)
- del-1 (Amiloride-sensitive sodium channel subunit alpha;Degenerin del-1)
- arx-7 (Actin-related protein 2/3 complex subunit 5)
- rpb-7 (DNA-directed RNA polymerase II subunit RPB7)
- jph-1 (Junctophilin-1)
- sax-2 (MOR2-PAG1_N domain-containing protein;Protein furry C-terminal domain-containing protein)
- arx-3 (Actin-related protein 2/3 complex subunit)
- rac-2 (Ras-related protein rac-2)
- slcf-1 (MFS domain-containing protein)
- gln-2 (putative glutamine synthetase)
- scrm-1 (Phospholipid scramblase)
- gln-6 (glutamine synthetase)
- F49F1.5 (ShKT domain-containing protein)
- ced-10 (Ras-related protein ced-10)
- unc-59 (Septin)
- dlc-1 (Dynein light chain 1, cytoplasmic)
- gln-5 (glutamine synthetase)
- egl-15 (Myoblast growth factor receptor egl-15;receptor protein-tyrosine kinase)
- rpoa-2 (DNA-directed RNA polymerase I subunit RPA2 homolog)
- sdz-27 (SKN-1 Dependent Zygotic transcript)
- K09C6.2 (Protein kinase domain-containing protein)
- pcyt-1 (Putative choline-phosphate cytidylyltransferase;choline-phosphate cytidylyltransferase)
- glf-1 (Amine oxidase domain-containing protein)
- kin-2 (cAMP-dependent protein kinase regulatory subunit)
- dld-1 (Dihydrolipoyl dehydrogenase, mitochondrial)
- hlh-11 (Helix-loop-helix protein 11)
- ced-3 (Cell death protein 3 subunit p17)
- wip-1 (WH2 domain-containing protein)
- ced-1 (Cell death abnormality protein 1)
- rab-10 (Ras-related protein Rab-10)
- affl-2 (AF4/FMR2 C-terminal homology domain-containing protein)
- nxt-1 (NTF2-related export protein)
- blmp-1 (B lymphocyte-induced maturation protein 1 homolog)
- ptpn-22 (Protein-tyrosine-phosphatase)
- W03C9.5 (PTK2)
- sep-1 (Separin homolog sep-1)
- vps-34 (Phosphatidylinositol 3-kinase catalytic subunit type 3)
- agef-1 (SEC7 domain-containing protein)
- sys-1 (Beta-catenin homolog sys-1)
- ttr-37 (Transthyretin-like family protein)
- swd-2.2 (WD_REPEATS_REGION domain-containing protein)
- dyn-1 (Dynamin)
- C28A5.6 (Protein kinase domain-containing protein)
- unc-87 (Protein unc-87)
- pri-2 (DNA primase large subunit)
- adt-2 (A disintegrin and metalloproteinase with thrombospondin motifs adt-2;Peptidase M12B domain-containing protein)
- arx-5 (putative actin-related protein 2/3 complex subunit 3)
- sel-15 (Protein kinase domain-containing protein)
- rme-8 (J domain-containing protein)
- vps-4 (vesicle-fusing ATPase)
- abi-1 (SH3 domain-containing protein)
- arx-2 (Actin-related protein 2)
- ced-5 (Dedicator of cytokinesis protein 1)
- F26E4.4 (DNA-directed RNA polymerase III subunit RPC4)
- mcm-4 (DNA replication licensing factor mcm-4)
- spd-2 (Spindle-defective protein 2)
- dyci-1 (WD_REPEATS_REGION domain-containing protein)
- unc-108 (Ras-related protein Rab-2)
- jhdm-1 (JmjC domain-containing histone demethylation protein 1)
- tfg-1 (Protein tfg-1)
- nuo-6 (NADH dehydrogenase)
- lpd-3 (Bridge-like lipid transfer protein family member 1 C-terminal domain-containing protein)
- rab-5 (small monomeric GTPase)
- ptr-4 (SSD domain-containing protein)
- sftb-2 (PSP proline-rich domain-containing protein)
- cir-1 (CBF1-interacting co-repressor CIR N-terminal domain-containing protein)
- arx-6 (putative actin-related protein 2/3 complex subunit 4)
- nhr-23 (Nuclear hormone receptor family member nhr-23)
- npp-6 (NUP160 middle TPR domain-containing protein)
- Y54E10BR.2 (ADP-ribosylation factor-related protein 1)
- ced-6 (Cell death protein 6)
- rege-1 (Endoribonuclease rege-1)
- rab-7 (Ras-related protein Rab-7a)
- F25B5.6 (Putative folylpolyglutamate synthase)
- stim-1 (Stromal interaction molecule 1)
- nex-1 (Annexin)
- B0511.6 (ATP-dependent RNA helicase)
- mtm-1 (Phosphatidylinositol-3,5-bisphosphate 3-phosphatase mtm-1)
- cyp-14A4 (CYtochrome P450 family)
- nex-2 (Annexin)
- vha-15 (putative V-type proton ATPase subunit H 2)
